COLO-800
Homo sapiens, Harmonizome dataset COSMIC Cell Line Gene Mutation Profiles

Set type: cell line
Association: gene-cell line associations by mutation of gene in cell line
Measurement: gene mutation by data aggregation

Genes (466):
DDX41, GRM1, SH3RF2, PFKM, THADA, FMN2, PRAMEF12, AAAS, CLSPN, CLIC5, CYP3A5, EEF2K, KSR2, PTPRC, RABEP2, MKNK1, GRM8, TPTE, MYO6, LAMC2, CARM1, ATN1, MTA3, USF3, TCEA2,
ADAM32, PCDH15, TEX2, TADA3, GEMIN4, MUC19, NOS1, IQSEC1, HRNR, BRCA1, DUOX2, UQCC1, CFAP46, SPHK1, AIRE, OR1L3, LILRA1, TIGD7, TP53, MMP16, GFAP, FUT3, GPR108, CYP4Z1, PYGO2,
REV3L, ATP13A5, TMBIM6, CHD5, PCDHGA5, SLC4A9, MAP3K13, EPHA6, OR6C68, FHIP2B, CAPN14, KRTAP1-3, ZNF23, BRAF, TAF3, RNF157, CDK14, LRRC53, NCOA6, MARF1, NCF2, SDK1, AKR7A2, CACNA1G, HSD11B1,
GABRG1, ABCA5, TMEM131, POP1, CORIN, NFATC2IP, PMM2, C8B, CTAGE1, ENPP4, JMJD1C, PIK3R1, OR52A5, UBAP2L, CCDC144CP, OR6K2, NFS1, PPP1R18, ZNF525, ZPR1, PCDHA11, PXDNL, BRCA2, USP24, SLCO4A1,
FLG, PSG1, TP63, ADGRB3, OR5K3, ACTG1, PDE6C, RNF170, PTPRG, VPS13C, ENAM, NSD2, ARFGEF3, KRT72, GRIN2C, LGALS3, SRGAP1, SUPT3H, FAM114A2, TPSAB1, EXO1, LEPR, CAPN8, OR10G7, XYLT1,
MYBPHL, LAMB2, LEF1, COL6A1, GFM1, PKHD1L1, IMP4, MYH6, SLC2A7, TOM1L1, AVPR1B, MNMIP1, PASD1, CDK4, IQGAP2, CNTNAP1, TTC16, FER1L6, GP6, CACNA1D, SLC16A10, ZBTB8A, KIR2DL3, TTN, ACIN1,
TENM2, LIMCH1, ZBTB43, ARNT, TAS2R16, SMARCA4, OR14A2, CHUK, OR2T8, PLEKHN1, ZFPM2, CATSPERT, CSF1, BRWD1, GDF5, SLC13A3, MPDZ, MYOF, PMFBP1, ABCB5, ZNF208, GLYATL1, PKN1, ITGAX, SPEN,
KIAA1671, DST, PHACTR1, CCDC39, KIF21B, IDO2, LGMN, PRRC2A, ADAMTS10, UXS1, STAB2, DIS3L2, KCNJ15, SFTPA1, TET1, WDR72, FRAS1, RNLS, SQOR, EPHA8, EML5, SPTLC3, BPIFB6, LGSN, MCM9,
PES1, IGF2BP1, AGXT2, DNAJC16, SEMA3E, TRAPPC8, CALN1, OBSCN, KCNK6, ACCSL, TRAK1, LRRC7, MYO16, C1GALT1, KRT10, IMPG1, GAK, DNAH11, NUP210, RP1L1, BTBD8, SHISA6, VLDLR, USH2A, SCN2A,
CCDC144NL, ABCA13, CFAP100, IMMP1L, WNT7A, MRAP2, CHD4, ROS1, TWSG1, MCPH1, GPR149, LSM14B, HMGXB4, TTC29, RPL23A, ODF1, NCKAP5L, SLC27A6, COL19A1, TRPV6, PADI1, MSLN, SERPINB5, ZRANB3, NFKBIE,
ADAMTS19, SLC38A1, SLC26A10P, MTREX, AQP10, CPM, ADAM17, HIPK3, INTS3, ZNF624, PDE8B, RIMS1, TMEM171, SPANXN5, MUC4, CPNE5, NGRN, USP28, FITM1, MTF2, CAPS2, GPR20, RAD23B, ABCB8, PPP4R3B,
CRYBG1, TTLL4, NBEA, DCC, WNK4, RYR2, ZNF831, VCPKMT, SELPLG, DOK5, MYO18B, CSPG4, USF1, UBC, TBC1D7, PCM1, PDHA2, OR5B2, MORC1, CFAP45, TMEM106A, FBXO34, RFLNB, RFTN2, EXT1,
FBXL6, PDK1, ACSS3, MIDN, SLC16A5, CDH17, VPS8, SERPINA1, MAP3K20, GAS2L3, RELA, FETUB, ABI3BP, LARP4B, ANO4, ADORA3, MAPKAPK2, PRRX1, PRDM2, TRHR, ZSCAN29, TENM4, ZKSCAN8, PCDHB18P, CSMD3,
EVI5, PRKAG2, NKAIN1, SERPINB10, KCNH2, SAMD11, VGLL3, PTPRQ, RMDN2, SIM1, CPAMD8, POP7, ITSN1, OR1D5, COL12A1, TAS2R38, CFAP92, ACSM2B, SEMA5A, HHLA2, TRPC7, RABEP1, TUBB6, CACNA1S, SLC16A9,
ZNF98, PLCXD3, DCST2, ZNF28, UBE3A, HEPH, TAF1L, GABRR3, CT45A5, VPS13A, LRP1B, FHAD1, OR4M2, RAD21L1, GEMIN5, PSG6, CNTNAP2, EXD1, MRPL36, SCN9A, RIGI, PBK, CSMD1, UMODL1, OTUD4,
PCLO, CADM2, RYR1, SCEL, CYP4F12, LIPI, NSUN6, CYP3A7, KRTAP5-11, CREB3L3, LAMA3, ARHGEF38, COPS3, MAGEC1, FRMPD4, GDF5-AS1, GLE1, KIF14, COL5A3, GPR83, ATP5F1A, DHX38, IFNB1, MRTFB, IPCEF1,
LRRK2, TESPA1, HPGDS, UACA, ARAP3, KIF19, IFT172, FBRS, ANK3, FRY, TBC1D8B, SYCP1, MEF2D, ZMAT1, C1QTNF9, AFAP1L1, SPHKAP, NEB, HDAC4, GOLGA8H, KRTAP4-16, OR8B2, ZNF681, SACK1A, PCDHA7,
ITGA11, ATP1A2, PDZD2, RALYL, HHATL, TTC39C, THBD, KLK3, CNOT1, ZNF90, MUC3A, ZBTB24, OPLAH, MANBA, APCDD1, ELAVL2, NEU4, IGF1R, DNAH5, VIT, FLNC, PLXNB1, CPVL, PPFIA1, CEP290,
DNAH17, MYOM2, MUC3B, SAMD14, HOXD1, MGAT5, MRPS22, YME1L1, GRIN2A, UHRF1, ARHGAP22, DNAJC3, OR51A4, CSNK1A1, HSD17B14, CEP162
